Organism: Homo sapiens
Source: Enrichr library Rummagene signatures
Set type: gene sets mined from supplementary tables of open-access papers
Resource: https://rummagene.com/

Labelled down (225):
UBTF RNF111 SGK1 BAG3 TP53BP1 CCND1 COL2A1 SETSIP MAP2K7 MAML1 DDR2 PDE4D TRIM8 H1-2 TNC ACVR1B HSP90AA1 HDAC7 SUPT5H RTF1 ZBTB7B AHCTF1 PRPF40B CHD3 ETV1
LIMCH1 CNOT4 HNRNPA2B1 MFAP1 ZFHX4 GLI1 HSPD1 SRRM2 PTH2 PYGO2 YAP1 YLPM1 SND1 TGIF1 KMT2A CACNA1D DYRK3 NGEF H3-5 MEIS2 CTIF FRYL TOM1L2 MEF2B TNRC6B
PRCC NFIX NR4A2 HOXA3 MSI2 TSHR DLGAP1 MAML2 NSD1 NFKBIA LUC7L2 BCAR1 PSIP1 VMP1 IFITM3 CDK8 IL7R SETD5 ARAF ASAP2 KMT2E BRD2 TFEB SRPK2 ANKRD44
MARK2 BORCS8-MEF2B ZNF521 HMGA1 RNF216 TMEM14DP ELOA RBM39 TMEM14EP BTG2 PCF11 EPHA6 DNAJB12 RIT1 ERBB3 RGS3 MLLT11 FAM193A IRF2BP2 TBC1D2B PIM1 MAP2K3 PDGFB INTS3 TOB2
SIX1 TMEM14C CAV1 TFAP2D USP8 CELF1 IFITM2 HNRNPL UBE2H LMNA MBNL1 ZBTB20 OXR1 DAB2IP RTN4 COX5A SRRM1 PAF1 SSBP3 RAF1 SMAD7 USP9X SCAF8 FGF12 SF1
ZIC4 ETS1 MUC4 PCDH9 PPP3CB TFAP2A PPP2R5C UBL3 LUZP1 GRIA3 ZC3H4 ELAVL1 CBX5 MACF1 OSBPL9 EPB41L3 HNRNPUL1 CROCC STAT6 ZIC1 IER2 CTNND2 KCTD10 GTF2I DGKZ
TBX18 BAHD1 SEPTIN9 NEDD8 HDGFL2 MET ZFC3H1 CREB1 ZNF750 UBE2G1 ANKS1A XRCC3 ERF NT5C2 ARHGEF2 RNF214 PLCG1 CD79B THRAP3 FOXF1 CACNA1C PLAGL2 ZEB1 CCDC88A MECOM
CSF3R H1-4 MARF1 TNS1 NR1D1 MLLT10 PRKCB MTOR NOL4 NFIA SET ZFR ZC3H13 PLEKHG2 ECPAS RBMX MAP4K4 TMEM14B MAST1 COL11A1 CD28 DGCR8 POGZ NFATC2 ATXN2
PPP3CA MAP7D1 FIP1L1 RNF38 ADAM19 FOXA1 MEX3A HOOK2 HSP90AA4P GSK3B ETV5 IRAG1 PTMA MITF UBQLN4 SIX2 RRAS2 NAA50 HGF AKT3 RARG TMSB4X TEK H3-3A GPATCH8

Set: PMC7673741-aba6784 Data File S1.xlsx-CREEDS DOWN-Gene
Study: PMC7673741
